GO term: regulation of protein catabolic process at presynapse, modulating synaptic transmission
Species: Homo sapiens
Database: Gene Ontology annotations
Description: Any process that modulates synaptic transmission by regulating a catabolic process occurring at a presynapse.
Identifier: GO:0099575
Parent terms: is a regulation of protein catabolic process; is a presynaptic modulation of chemical synaptic transmission
Aspect: biological process
Evidence codes: IEA electronic annotation

Genes annotated directly (1):
- FBXL20 (F-box and leucine rich repeat protein 20): involved in, IEA
